Serpina3k (serine (or cysteine) proteinase inhibitor, clade A, member 3C)
Rattus norvegicus, TFLink, small- and large-scale evidence

Targets (153):
Rgl1, Chtop, Rnaset2, Fbxo5, Rnf19b, Gcgr, Jrkl, Dhrs1, Clcc1, Znfx1, Sympk, Ipmk, Mapk8, Enah, Dctn2, Mex3d, Atp6v1c1, Cdca2, Wwc1, Vps37d, Cpne5, Mcoln1, Ece2, Adam15, Palm,
C1qbp, Abhd4, Yes1, Caprin2, Cacybp, Med16, Dnajc19, Cfap410, Crisp2, Iqch, Carmil1, Hnrnpll, Hacd3, Adrm1, Abcg1, Pam, Ccdc82, Dmxl2, Pcbp3, Plekha7, H4c2, Cdc42, Dennd6a, Dop1b, Ica1,
Foxa3, Kremen2, Cisd1, Flvcr1, Hdlbp, Dnaja3, Mest, Anapc11, Dhx40, Sptlc1, Tprg1l, Tbc1d5, Nbn, P4ha1, Dnttip1, Ppia, Rtf1, Ahctf1, Cpz, Kctd9, Tp53inp2, Hs6st1, Dpysl2, Ppil6, Dipk1b,
Nipsnap2, Efna3, Rhoq, Fam3c, Plekho2, Tctn2, Pacsin2, Slc25a36, Carmil3, Mprip, Zfp668, Mrps34, Tex261, Septin2, Gnptab, H1f10, Ccdc92b, Jund, Chst10, Nek9, Bltp2, Ddhd2, Gde1, Tmem98, Smarca5,
Unc50, Tomm6, Btd, Kdm3a, Slc9a8, Lrrc73, Mob1b, Atxn7, Mfsd12, Cnnm4, Bmp2, Arpc5, Pcdhb13, Tsg101, Ppp1r3c, Zfp202, Snai1, Dapk1, Atf4, Pon2, Gtf2a2, Plcxd2, Pan3, Coa5, Tmem115,
Jdp2, Golga4, Gga2, Tmem131l, Arglu1, Rflnb, Tomm20, Smpd2, Cirbp, Ncor2, Sqstm1, Dip2b, Herc2, Ttc21b, Hoxb13, Olfm2, Arrdc3, Wfdc3, Vps26c, Golm2, Hacl1, Eme2, Traf7, Spg7, Cep95,
Hey1, Aagab, Tsc22d2
